GO term: clathrin-dependent endocytosis of virus by host cell
Species: Bos taurus
Database: Gene Ontology annotations
Description: Any clathrin-mediated endocytosis that is involved in the uptake of a virus into a host cell. Begins by invagination of a specific region of the host cell plasma membrane around the bound virus to form a clathrin-coated pit, which then pinches off to form a clathrin-coated endocytic vesicle containing the virus.
Identifier: GO:0075512
Synonyms: clathrin-mediated endocytosis of virus by host cell; viral penetration via clathrin-mediated endocytosis
Parent terms: is a receptor-mediated endocytosis of virus by host cell; is a clathrin-dependent endocytosis
Aspect: biological process
Evidence codes: IBA biological aspect of ancestor

Genes annotated directly (1):
- SIGLEC1 (sialic acid binding Ig like lectin 1): involved in, IBA
